Transcription factor: DACH1 (dachshund family transcription factor 1)
Species: Homo sapiens
Database: ChEA3 tissue library, circulatory
Content: genes co-expressed with the factor in samples of this tissue

Co-expressed genes (300):
SMAD1, MYO5C, RDX, GASK1B, RAB15, SULT1C4, ERG, MTMR10, HIP1, MTUS1, FAM78A, RP11-386I14.2, FLI1, MANSC1, CAVIN2, PRXL2A, PALMD, CLEC14A, TM4SF1, EIF4A1P10, TSPAN18, CD109, MAPRE2, ALDH1A2, EXOC6,
PRICKLE1, BEX4, MAML3, CYRIA, VASH1, CAV1, LDB2, NRROS, PBX2, CD34, KIAA1671, AIF1L, BLMH, TM4SF18, ELK3, CYYR1, LRRC8B, SHE, CALCRL, SKAP2, FGD5, FAM124B, WWTR1, EMCN, PECAM1,
WASF2, NHSL2, SNCA, ACE, LRRC70, LTA4H, BMX, CEP68, RFLNB, ANP32A, PIR, EIF4BP7, CCNJ, CTTNBP2NL, BEND7, PRCP, CCDC88C, LAP3P2, HOXA10, MYRIP, TCN2, SOX4, SOX13, TIE1, HHEX,
ZCCHC3, DCAF12L1, CSNK2A2, PIK3C2B, BMF, OSBP2, GIMAP1, LBR, PRPSAP1, HNRNPA1, NXN, ZNF521, HOXA9, VWFP1, TIPE1, CTB-50E14.5, ZBED3, TGFBRAP1, ITPRID2, GIPC2, LPCAT2, CALHM4, F11R, RALB, CTCF,
FOXO1, MTND5P11, ECSCR, SNCAIP, TMEM88, ITGA10, NYNRIN, EFNB2, RHOJ, GIMAP8, FRMD4B, MYO7A, SOX18, MARCKSL1, ARHGAP17, CD93, GMPR, TMCC3, ZNF608, IL3RA, KLRG1, JCAD, L3MBTL3, SPTLC2, VGLL4,
LMO2, ASH2L, MYO6, RALGAPA2, CYP26A1, CPPED1, PLA2G3, ARRB1, MEX3A, WNT9A, HNRNPA1P12, WWC3, RPS2P48, MED12, CCM2L, LRRC8C, IRF6, AL135787.1, IPO9, TMC7, RAPGEF1, NPR1, CASP10, SNN, CPNE2,
ARHGEF15, USP51, MTND4P12, SHROOM4, PCDH19, ZNF618, KIF26A, EEF1A1P9, CTBP2, NUDT16, DYSF, CASP12, RGS12, RPS4XP8, SWAP70, KLHL4, BRD3, GIMAP2, RTL10, DMTN, RGS3, EIF3CL, AC000089.3, ADAMTS7P1, PDE4B,
PHACTR4, EIF3FP3, HOXA7, GPR146, PDCL, MAP3K11, CRYBG1, C17orf58, INKA1, RPL3P7, BMP4, MTCO1P2, PDE4DIPP4, HNRNPA1P56, STX3, RPL4P2, RP11-12M9.3, AQP1, BFSP1, RPS3, PTP4A2P2, UBE2R2, VWF, SLAIN1, NRARP,
TAL1, LRRC4, CFI, DAB2IP, RP11-23F23.3, INPP1, RPL4P4, HOXD4, HOXD8, KLHL13, HTR1B, EFCC1, LYVE1, SPNS2, DRC11, RPL10P1, PPP1R3B, ALDH1A1, EEF1A1P7, RPL15, RP11-745A24.2, CASP6, TP53INP1, TLE1P1, SPRING1,
GATA3, BTG2, DDX5, HNRNPA1P6, UBE2J1, YPEL1, CCDC121, EEF1A1P13, RPL5P29, RP11-553P9.1, RP11-100N21.1, NR5A2, FDPS, BCL6B, TRAF7, CMIP, CASP2, PDGFB, RBMX, THSD1, EEF1A1P3, EEF1A1P12, SELENON, HOXA2, DAPK1,
ZSCAN16, RFK, SLC67A1-AS, RP11-146N23.1, WSCD1, HIP1R, EEF1A1P24, EIF3L, GCOM1, RPL7P47, TMSB4X, HNRNPA1P22, PPP1R14BP2, PRKCH, ELMO1, HLX, CTD-2033A16.2, NFATC1, MAST4, RPL36A-HNRNPH2, FTH1P7, USP44, RNASE1, IGF2BP1, PPP2R5A,
TPD52, EPAS1, GIMAP4, RPL3, RPL12P19, PURG, RP11-7D5.2, ADCY4, RPL7P11, MID2, RP11-685B14.1, SOX7, EEF1A1P19, TMSB4Y, RPSAP49, RP11-345P4.6, RP11-452G18.2, RP11-778D9.4, FOXC1, EEF1A1P34, EEF1A1P29, ARHGAP27, ANKHD1-EIF4EBP3, HOXA5, IPO11
